NUP50-DT
Homo sapiens, Enrichr library lncHUB lncRNA Co-Expression

Set type: genes whose expression correlates most with the named gene across public RNA-seq samples
Resource: https://amp.pharm.mssm.edu/lnchub/

Genes (100):
ALG1L1P ANKRD54 AP2S1 APTX ARPC5L ATP1B3 BOLA2 BOLA2-SMG1P6 BOLA2B BRMS1 C16orf95 CCNQ CDC45 CDPF1 CENPM CLTB CMC2 COA6 COMMD4 CTU2 DESI1 DRG1 DTYMK DUS2 ENTR1
EXOSC4 FAM174C GJB5 GNB1L GSTO1 HRAS HSCB IKBKG JOSD2 KIAA0930 KLC3 LMF2 LSMEM2 MCTS1 MED27 MICALL1 MRPL36 MRPL52 MRPS11 MRPS24 NAA10 NCAPH2 NDUFA6 NDUFAF8 NDUFS6
NOL12 NOP10 NTMT1 NUDT1 NUP50 PAM16 PES1 PHF5A PMFBP1 POP7 PSMB7 PSMC3IP PSMG3 PTCD1 PUSL1 RANGAP1 RBX1 REX1BD RNF126 RPS19BP1 SAC3D1 SELENOO SEM1 SFN SH3BP1
SLA2 SLC25A28 SMIM12 SRRD SURF2 TAFAZZIN TBC1D22A TIMM10 TIMM8A TMEM208 TOMM22 TRABD TRMT2A TRMU TSPO TXN TYMP UBAC1 UBALD2 UFD1 UQCC4 URGCP-MRPS24 WDR53 ZMYND19 ZNF593
